Gene list: LINC00314
Species: Homo sapiens
Database: Enrichr library lncHUB lncRNA Co-Expression
Set type: genes whose expression correlates most with the named gene across public RNA-seq samples
Resource: https://amp.pharm.mssm.edu/lnchub/

Genes (100):
ADAM20, ADAM32, AGO3, ANKRD30BL, ANKRD61, APLF, ARHGAP5, C6orf163, CACUL1, CCDC30, CD160, CPLANE1, DGKH, DNAH14, EBLN2, ELOA3P, FAM227A, FAT3, FGF9, FSIP2, GAB4, GJA9, GNRHR, GPATCH2L, GYPE,
HAPSTR1, HES5, HOOK3, HSD3B1, INTS6, ISM2, ITLN1, MAK, MAP9, MBD5, N4BP2L2, NKTR, NKX2-5, NMU, OR2B2, OR51B6, OR51I2, OR51M1, OR52D1, OR52E5, OTUD4, P2RX3, PABPC4L, PHACTR2, PIAS2,
PIGW, PLEKHG1, POMK, PRSS48, PXT1, RAB40A, RBM12B, REV3L, RFX3, RIC1, RNF150, RPAP2, SLIRP-OT1, SOX5, SPATA12, SYT14, TAS2R13, TAS2R19, TAS2R30, TAS2R31, TAS2R50, TBL1XR1, TCP11X2, TIA1, TNRC6B,
TXNDC8, TYW5, USP34, WDR74, ZBTB20, ZMYM2, ZNF124, ZNF260, ZNF292, ZNF460, ZNF518A, ZNF519, ZNF644, ZNF717, ZNF724, ZNF730, ZNF736, ZNF780A, ZNF790, ZNF81, ZNF850, ZNF852, ZNF91, ZNHIT3, ZSCAN23
